Organism: Homo sapiens
Source: Enrichr library Jensen COMPARTMENTS
Set type: proteins located in a subcellular compartment
Resource: http://compartments.jensenlab.org/

Genes (177):
CCKAR F2RL1 TRIM37 GALR1 GRIN2D NPS NTRK2 KCNK16 KCND1 FOS RPIA MSTO1 FOSB KCNJ6 NOS1 SCN9A PDYN GRM8 BDKRB1 MME GDNF ALDH7A1 HTR1B PTCHD3 SLC17A6
NEK2 TACR2 TNF TRPC1 P2RX2 CUTA EPHB1 IL6 FXYD2 TRPC7 BDKRB2 GAP43 PTH2 GALR2 GAL PTGIR GRIK1 TRARG1 SAA1 STOML3 PHGDH TRPM8 SNORD46 LIAS AP1B1
HTR2B CALCA CHRM4 RAMP1 DPP10 GRIN2B ANK1 SLC17A8 SCG2 SST TRPV4 EGR1 HTR7 HTR3A A2ABN6 HTR1A ASIC3 CALCRL CXCL8 SALL4 LEP PTGS2 CNR1 CCK EPHB2
LCN15 CHRNA4 NRTN BCS1L HCN3 ATF3 LIPN MRGPRD TRPV3 ALLC NPY KCNQ2 FGF12 EIF4G2 XK NPY2R MRGPRX3 NTRK1 TRPV2 HRH3 TRPV1 P2RY2 NT5C3B EIF2AK3 CYSLTR1
MIR155HG PNOC NTS NAA50 ACRV1 PRSS16 HTR2A HRH1 PDE1C CAPNS1 SAMHD1 SCN11A OPRL1 GRP KCNMA1 OXT TACR1 ARTN MON1A VIP EDN1 TAC3 TH SHPK ASIC2
NRG1 U2SURP FSCN1 ACSM2A JMJD6 KCNK10 OPRM1 MAGEL2 AMH REG1A RARS1 PCSK1N IL1B RPS21 DRGX NTF3 TAFA4 ADORA1 CACNA1H NTF4 ACE KNG1 TRPA1 ADK GAD1
P2RX3 PMCH UCHL1 SCGN PDE5A CCKBR GSE1 UBD CD2AP KCNK2 NGF SCN10A GRPR U6 HTR1D BDNF GRM4 AP5B1 SEMA3A SCN8A KCNK4 DEGS2 CPZ NTRK3 LAP3
TAC1 EPRS1

Set: C-fiber
